Transcription factor: SEBOX (SEBOX homeobox)
Species: Homo sapiens
Database: ChEA3 tissue library, upper GI
Content: genes co-expressed with the factor in samples of this tissue

Co-expressed genes (300):
GPR150, RP11-408I18.9, RP11-1H8.4, RP11-483M24.2, RP3-522J7.5, EGLN1P1, RP4-635A23.3, TCF3P1, RPS29P20, RPL7L1P2, RP11-430H12.2, OR1K1, RP4-809F4.1, RP11-28B23.1, RP11-114M1.3, GXYLT1P3, AC083862.6, AC114812.10, EIF4EBP1P1, PTX4, ATP8A2P2, RIMKLBP1, RP11-445J14.1, RPS27P16, RP11-182I10.2,
RP11-813P10.1, RARRES2P11, SHMT1P1, BHLHA15, COX5BP3, RP11-17E4.1, FKBP5, RPL23AP90, HMGN1P2, BNIP3P8, GNL2P1, TLN1, NDUFA3P1, RP11-435I10.5, RP3-431A14.4, PRELID3BP7, RP11-167P22.4, SYNPO2, TNS1, RP11-82K18.2, CTD-2024I7.1, MARK3P1, RP11-432B6.1, AC144838.2, AC009274.6,
RP11-568G11.5, RP11-41L14.1, PGAM1P11, YBX1P7, SORBS1, GSN, RP11-629O1.3, GPR52, CTB-152G17.4, RP11-255E6.5, TMEM14EP, OR52I1, AHNAK, NIBAN1, RP11-627K11.3, RP11-829H16.5, SUPT4H1P1, AF121897.4, MAOA, RP13-36G14.3, HSPG2, PRUNE2, FABP5P5, CTC-370J7.1, SNRPCP19,
DAAM2, TGIF2P1, AC114812.9, PALLD, RPL17P17, MTATP6P19, RP11-655B23.1, AC121251.1, RTP3, TRAJ55, HCRTR1, RP11-258C19.4, SETP10, TMEM252, TENT5B, RP3-425C14.7, IGHD2-15, ARSDP1, LPP, AQP7P4, BUD13P1, TACC1, AL049758.2, CACNA1H, CLUHP6,
RP11-411B10.5, ANTXR2, KRT18P63, HSPE1P26, GPX3, ATP6V0CP1, PGA4, ITGA7, CCDC69, TSEN15P2, SAPCD2P3, PGA5, RP11-395G17.1, JPH2, RP4-593M8.1, PWWP2AP1, RP11-182I10.1, NDFIP1P1, HLF, SOD3, RP11-177N22.2, RP11-689J19.1, RP11-680L20.1, CHRDL1, KCTD10P1,
GS1-531I17.2, TAB3P1, AC013264.1, PGM5, HSPB8, ZBTB47, CHCHD2P11, FLNA, RPS12P20, AC004980.10, MTATP6P11, RP11-696F10.1, POM121L14P, MYOC, DUX4L17, SPA17P1, HLA-Z, RP11-379F4.1, RP11-958N24.1, SVIL, MTCYBP11, LAMB2, RP11-239C9.1, TRAJ9, RP5-979D14.1,
CBX7, FLNC, MYH11, RP11-99E15.3, CSRP1, SSXP10, KRTAP5-8, ASS1P6, RP11-402L5.2, CNN1, LRP1, HNRNPA1P49, MTCO1P8, RP11-797J4.1, ADCY5, NT5DC3, OR5K1, MYZAP, IQSEC3P1, GLUL, RPL7P29, PKD1, KLF9, PPP1R12B, UBE2V1P11,
DAZ2, RPS17P13, CTD-2275D10.2, KCNMA1, RP11-177A2.5, AC004945.1, CA9, FYCO1, HIPK3, AHNAK2, AL590762.10, RP11-266L9.6, LCN6, PLIN4, MTND5P14, CCN5, TPM2, TPMTP2, RP11-5N19.3, MTAPP2, TMTC1, CFL1P3, FOSL2, TMEM47, PYGB,
IRAG1, CST5, GAPDHP47, TIMP3, RP11-91K8.4, CYCSP38, RP11-46A10.6, RPL17P11, FAM194C, RPL38P3, RPL7L1P9, GXYLT1P6, RP11-305E17.4, RP11-263C24.3, RP11-115P21.1, CTD-2028E8.1, PRELP, RP11-47G11.2, ADARB1, RP5-1173P7.1, C4A, BNIP3P29, RP11-730A19.9, FBXO32, UGT1A5,
MBNL1, TIMM9P1, ZBTB16, DDX11L1, METTL21AP1, RP11-241J12.3, FP325317.1, LOC100421166, ZNF106, RP11-438E8.2, RP13-672B3.5, ABCC1, SHROOM3, RP11-466F5.4, NTN1, AL137164.1, FLYWCH1P1, COL4A6, RPS29P22, KANK2, PTPRS, RP11-545A16.3, RP11-462H3.2, NACC2, DMPK,
GAPDHP54, SMTN, DPPA2P1, DNAJB3P, RP11-48O20.5, KIF1C, YRDCP2, NT5CP2, RP11-335E14.1, DDTP1, KRT19P4, BNIP3P42, SFRP5, RP11-573M3.3, AC130360.8, RP11-358D17.1, SUN2, OSBPL9P4, RPSAP20, EPHA7, WBP1LP12, VPS13D, HMCN1, LAP3P1, NMTRQ-TTG12-1,
RP3-400B16.2, SYDE2, ZNF29P, OR10A6, RP11-274E6.1, AKIRIN1P1, SLC7A5P2, HSPB7, FABP7P1, PAGE4, RP11-116B19.2, UBR4, KLHL38, ATP5PBP5, TAS2R62P, RP11-252P18.1, CNTNAP3P2, RP11-146D12.5, PIP5K1C, MAMDC2, UBE2V2P4, C7, RP11-144H23.2, SORBS2, RP11-46A10.8
